Phenotype: vegetative growth: absent
Species: Candida albicans SC5314
Database: Candida Genome Database phenotype annotations
Description: Growth under standard culture conditions (liquid or solid media).

Genes whose perturbation gives this phenotype (1):
- ILS1 (isoleucine--tRNA ligase): repressible, homozygous diploid, classical genetics, repressing conditions (doxycycline), planktonic growth (liqu PMID:31235750
